# Recurrent respiratory infections

Organism: Homo sapiens
Source: DisGeNET, all sources
Class: Finding

Score 0.3 or more (3):
- NKX2-1 (NK2 homeobox 1)
- CDCA7 (cell division cycle associated 7)
- RSPH4A (radial spoke head component 4A)

Score 0.1 to 0.3 (315):
ACP5, ACTA1, AGA, AK2, ALOX12B, ALPL, BIRC3, XIAP, ASAH1, ATM, KIF1A, B2M, BCR, BLM, BTK, CACNA1A, CACNA1B, RUNX2, CD3D, CD3E, CD3G, CD8A, MS4A1, CD79A, CD79B,
CD81, CDC42, CTSC, CFTR, CHAT, LYST, CHRM3, CLCN7, COL13A1, CR2, CRKL, CTLA4, CYBA, CYBB, DKC1, DNAH5, DNMT3B, DSG1, SLC26A2, ECM1, ELANE, ELN, ERF, FLI1, FLNA,
FUCA1, GAA, DRC4, GATA2, GATA4, GATA6, GBA1, GTF2I, GUSB, HELLS, HLA-B, HLA-DPA1, HLA-DPB1, IRF8, IDUA, SP110, IGH, IGHM, IGLL1, IL2RA, IL2RB, INPPL1, INSR, SNHG14, ITGA3,
ITGA7, LCK, LETM1, LIMK1, MANBA, MCM4, MECP2, CIITA, MSN, MYL2, MYO5A, MYO9A, NCF2, NCF4, NDN, NFE2L2, NFKB2, NFKBIA, NOTCH2, ROR2, OCRL, PARN, PCNT, PEPD, PGM3,
PIK3R1, PLP1, EXOSC9, POLE, MAPK1, PRTN3, PSAP, NECTIN1, RAG1, RAG2, RELB, DPF2, RFC2, RFX5, RFXAP, RPGR, RYR1, SCN9A, SCN10A, SCNN1A, SCNN1B, SCNN1G, SFTPC, SLC18A3, SLC25A1,
SMARCA4, SMARCB1, SMARCC2, SMARCE1, SMN1, SMPD1, SNAP25, SNRPN, SOX4, SOX11, SPAG1, STAT1, STAT3, STX1A, SULT2B1, VAMP1, TBCE, TBX6, TCF3, TERC, TERT, NR2F2, TGFB1, TGM1, TPM2,
TPM3, TRPS1, TSC1, TSC2, TYK2, UBE2A, UMPS, WAS, WIPF1, CLIP2, NSD2, NELFA, MKRN3, PCGF2, ALMS1, USP9X, ARID1A, OFD1, ELP1, TNFSF11, RFXANK, DNAH11, RIPK1, DPM2, BCL10,
HERC2, AP3D1, BAZ1B, HACD1, TRIP4, ZNHIT3, ADAMTS3, GTF2IRD1, KIAA0586, ZBTB24, TECPR2, WASHC5, MKRN3-AS1, TRAIP, CCNO, TCIRG1, IKZF1, SLC9A6, FBLN5, DLL3, TRAF3IP2, MALT1, SPINK5, POLR3A, CORO1A,
SCN11A, CLCA4, VPS13A, KAT6B, DNAAF11, NPAP1, IL17RA, RAB3GAP2, COG4, DNAH1, TCTN3, ABCA12, PTPN22, TINF2, TBL2, DNAI1, FOXP1, STK36, CCDC22, BLNK, SNX10, FOXP3, GMNN, IER3IP1, DCTN4,
NME8, MBTPS2, ZMYND10, RTEL1, MAP3K20, MAGEL2, HYDIN, DNAAF5, CCDC40, ODAD2, WRAP53, DNAAF2, NOP10, NHP2, NGLY1, TBC1D23, LRRC8A, CFAP298, SELENON, SHROOM4, ARID1B, EPG5, IL21, ALOXE3, SLC5A7,
IFIH1, NXN, DNAI2, CLEC7A, VPS33A, CRELD1, ALG12, GNPTAB, CYBC1, FAT4, USB1, SLC25A22, EHMT1, CSPP1, CTC1, ODAD4, DNAL1, RSPH3, CARD11, JAGN1, IL17RC, ZNF341, CFAP300, DRC2, RSPH1,
DYNC2I2, G6PC3, DRC1, ODAD1, IL17F, SLC46A1, SLC52A3, MYSM1, LRRC56, ODAD3, SDR9C7, DNAAF1, CYP4F22, SYT2, EDARADD, DNAAF6, PWAR1, MESP2, CARMIL2, CCBE1, SIK1, DNAAF4, ARID2, SAMD9L, RSPH9,
GAS2L2, CHAMP1, SNORD115-1, CCDC39, STING1, MCIDAS, NIPAL4, DNAAF3, DNAJB13, AGRN, DNAAF19, LIPN, NCF1, PWRN1, SNORD116-1

UMLS: C3806482
